AIP1-IRE1 complex
Macaca mulatta, Gene Ontology annotations

A protein complex consisting of IRE1 (inositol-requiring enzyme-1) bound to AIP1 (ASK1-interacting protein 1/DAB2-interacting protein).

Identifier: GO:1990597
Synonyms: IRE1-DAB2IP complex
Parent terms: is a protein-containing complex
Aspect: cellular component
Evidence codes: IEA electronic annotation

Genes annotated directly (2):
- DAB2IP (DAB2 interacting protein): part of, IEA
- ERN1 (endoplasmic reticulum to nucleus signaling 1): part of, IEA
